# Cardiomyopathy

Organism: Homo sapiens
Source: Human Phenotype Ontology gene annotations
Further genes annotated only to more specific terms: 367

A myocardial disorder in which the heart muscle is structurally and functionally abnormal, in the absence of coronary artery disease, hypertension, valvular disease and congenital heart disease sufficient to cause the observed myocardial abnormality.

Genes with this phenotype in their diseases (251):
- AARS1: Trichothiodystrophy (ORPHA:33364, occasional)
- ABHD5: Neutral lipid storage disease with ichthyosis (ORPHA:98907, frequent)
- ACADS: short chain acyl-CoA dehydrogenase deficiency (OMIM:201470, 1/10); Short chain acyl-CoA dehydrogenase deficiency (ORPHA:26792, occasional)
- ACTA1 (actin alpha 1, skeletal muscle): Intermediate nemaline myopathy (ORPHA:171433); Childhood-onset nemaline myopathy (ORPHA:171439, occasional)
- ADCY5: Dyskinesia with Orofacial Involvement, Autosomal Recessive (OMIM:619647, 1/6); neurodevelopmental disorder with hyperkinetic movements and dyskinesia (OMIM:619651, 1/3)
- AGL: glycogen storage disease III (OMIM:232400)
- AGPAT2: congenital generalized lipodystrophy type 1 (OMIM:608594, occasional)
- AHCY: hypermethioninemia with deficiency of S-adenosylhomocysteine hydrolase (OMIM:613752); S-adenosylhomocysteine hydrolase deficiency (ORPHA:88618, occasional)
- AIP: growth hormone secreting pituitary adenoma 1 (OMIM:102200)
- ALG1: ALG1-CDG (ORPHA:79327, occasional); ALG1-congenital disorder of glycosylation (OMIM:608540, 1/1)
- ALG3: ALG3-CDG (ORPHA:79321, very rare)
- ANO5 (anoctamin 5): Anoctamin-5-related limb-girdle muscular dystrophy R12 (ORPHA:206549, occasional)
- APOA1: (OMIM:620657, 2/3)
- ARL6: Bardet-Biedl syndrome (ORPHA:110, very rare)
- ARSB (arylsulfatase B): mucopolysaccharidosis type 6 (OMIM:253200)
- ATP1A2 (ATPase Na+/K+ transporting subunit alpha 2): Alternating hemiplegia of childhood (ORPHA:2131, very rare)
- ATP1A3: Alternating hemiplegia of childhood (ORPHA:2131, very rare)
- BBIP1: Bardet-Biedl syndrome (ORPHA:110, very rare)
- BBS1: Bardet-Biedl syndrome (ORPHA:110, very rare)
- BBS10 (Bardet-Biedl syndrome 10): Bardet-Biedl syndrome (ORPHA:110, very rare)
- BBS12: Bardet-Biedl syndrome (ORPHA:110, very rare)
- BBS2: Bardet-Biedl syndrome (ORPHA:110, very rare)
- BBS4: Bardet-Biedl syndrome (ORPHA:110, very rare)
- BBS5: Bardet-Biedl syndrome (ORPHA:110, very rare)
- BBS7: Bardet-Biedl syndrome (ORPHA:110, very rare)
- BBS9 (Bardet-Biedl syndrome 9): Bardet-Biedl syndrome (ORPHA:110, very rare)
- BMP2: hemochromatosis type 1 (OMIM:235200)
- BMP6 (bone morphogenetic protein 6): Symptomatic form of HFE-related hemochromatosis (ORPHA:465508, occasional)
- BRAF: cardiofaciocutaneous syndrome 1 (OMIM:115150, 1/2)
- C1QBP: combined oxidative phosphorylation deficiency 33 (OMIM:617713, 4/4)
- CACNA1A: Alternating hemiplegia of childhood (ORPHA:2131, very rare)
- CARS1: Trichothiodystrophy (ORPHA:33364, occasional)
- CCND1 (cyclin D1): Von Hippel-Lindau disease (ORPHA:892, occasional)
- CDKN1C: Beckwith-Wiedemann syndrome (OMIM:130650)
- CEP19: Bardet-Biedl syndrome (ORPHA:110, very rare)
- CEP290: Bardet-Biedl syndrome (ORPHA:110, very rare)
- CFAP418: Bardet-Biedl syndrome (ORPHA:110, very rare)
- CISD2: Wolfram syndrome (ORPHA:3463, occasional)
- CLPB: 3-methylglutaconic aciduria-neonatal cataract-neurologic involvement-congenital neutropenia syndrome (ORPHA:445038, occasional)
- CNBP: Proximal myotonic myopathy (ORPHA:606, occasional)
- COX10: mitochondrial complex IV deficiency, nuclear type 3 (OMIM:619046, 1/2)
- COX15: cardioencephalomyopathy, fatal infantile, due to cytochrome c oxidase deficiency 2 (OMIM:615119)
- CPT2 (carnitine palmitoyltransferase 2): Carnitine palmitoyl transferase II deficiency, severe infantile form (ORPHA:228305, occasional); Carnitine palmitoyl transferase II deficiency, neonatal form (ORPHA:228308, frequent)
- CRYAB: Alpha-B crystallin-related late-onset myopathy (ORPHA:399058, occasional)
- CYP27B1: Hypocalcemic vitamin D-dependent rickets (ORPHA:289157, frequent)
- CYP2R1: Hypocalcemic vitamin D-dependent rickets (ORPHA:289157, frequent)
- D2HGDH: D-2-hydroxyglutaric aciduria 1 (OMIM:600721); D-2-hydroxyglutaric aciduria (ORPHA:79315, occasional)
- DAND5: visceral heterotaxy 13 (OMIM:621079, 1/1)
- DBR1: Trichothiodystrophy (ORPHA:33364, occasional)
- DCAF8: giant axonal neuropathy 2 (OMIM:610100)
- DDX3X (DEAD-box helicase 3 X-linked): Toriello-Carey syndrome (ORPHA:3338, occasional)
- DLD: Pyruvate dehydrogenase E3 deficiency (ORPHA:2394, occasional)
- DLST: Hereditary pheochromocytoma-paraganglioma (ORPHA:29072, occasional)
- DMD (dystrophin): Duchenne muscular dystrophy (OMIM:310200); Duchenne muscular dystrophy (ORPHA:98896, very frequent); Becker muscular dystrophy (OMIM:300376)
- DNM1L: encephalopathy, lethal, due to defective mitochondrial peroxisomal fission 1 (OMIM:614388, 1/1)
- DNMT3A: Sporadic pheochromocytoma/secreting paraganglioma (ORPHA:276621, occasional)
- DOT1L: Nil-Deshwar neurodevelopmental syndrome (OMIM:621265, 1/5)
- DSP: Lethal acantholytic erosive disorder (ORPHA:158687, occasional)
- DST: congenital myopathy 29 (OMIM:621510, 1/5)
- EMILIN1: arterial tortuosity-bone fragility syndrome (OMIM:620908, 2/6)
- EPAS1: Sporadic pheochromocytoma/secreting paraganglioma (ORPHA:276621, occasional)
- EPG5: Vici syndrome (OMIM:242840); Vici syndrome (ORPHA:1493, very frequent)
- ERCC2 (ERCC excision repair 2, TFIIH core complex helicase subunit): Trichothiodystrophy (ORPHA:33364, occasional)
- ERCC3: Trichothiodystrophy (ORPHA:33364, occasional)
- ERCC6: Cockayne syndrome type 3 (ORPHA:90324, very rare)
- ERCC8 (ERCC excision repair 8, CSA ubiquitin ligase complex subunit): Cockayne syndrome type 3 (ORPHA:90324, very rare)
- FH: Hereditary pheochromocytoma-paraganglioma (ORPHA:29072, occasional)
- FHL1: Uruguay faciocardiomusculoskeletal syndrome (OMIM:300280)
- FIG4: Yunis-Varon syndrome (ORPHA:3472, frequent); Yunis-Varon syndrome (OMIM:216340)
- FKRP: Congenital muscular dystrophy with cerebellar involvement (ORPHA:370959, very rare)
- FLAD1: myopathy with abnormal lipid metabolism (OMIM:255100, occasional)
- FLNC: distal myopathy with posterior leg and anterior hand involvement (OMIM:614065); Muscle filaminopathy (ORPHA:171445, occasional); FLNC-related handgrip and calf weakness-distal myopathy (ORPHA:63273, occasional)
- FXN: Friedreich ataxia (ORPHA:95, frequent)
- GATC: combined oxidative phosphorylation deficiency 42 (OMIM:618839, 9/9)
- GBE1: glycogen storage disease due to glycogen branching enzyme deficiency (OMIM:232500)
- GeneID:105259599: Beckwith-Wiedemann syndrome (OMIM:130650)
- GLB1: GM1 gangliosidosis type 1 (ORPHA:79255, frequent)
- GMPPB: autosomal recessive limb-girdle muscular dystrophy type 2T (OMIM:615352, 1/3); Congenital muscular dystrophy with cerebellar involvement (ORPHA:370959, very rare); GMPPB-related limb-girdle muscular dystrophy R19 (ORPHA:363623, occasional)
- GNE: GNE myopathy (ORPHA:602, very rare)
- GNPTAB: mucolipidosis type III, alpha/beta (OMIM:252600, 1/1); Mucolipidosis type II (ORPHA:576, occasional)
- GPC3: Simpson-Golabi-Behmel syndrome (ORPHA:373, occasional); Simpson-Golabi-Behmel syndrome type 1 (OMIM:312870)
- GPC4: Simpson-Golabi-Behmel syndrome (ORPHA:373, occasional)
- GSN: AGel amyloidosis (ORPHA:85448, occasional); Finnish type amyloidosis (OMIM:105120, 1/7)
- GTF2E2: Trichothiodystrophy (ORPHA:33364, occasional)
- GTF2H5 (general transcription factor IIH subunit 5): Trichothiodystrophy (ORPHA:33364, occasional)
- GUK1 (guanylate kinase 1): mitochondrial DNA depletion syndrome-21 (OMIM:621071, 1/4)
- GUSB: mucopolysaccharidosis type 7 (OMIM:253220, 9/24)
- GYG1: Glycogen storage disease with severe cardiomyopathy due to glycogenin deficiency (ORPHA:263297, frequent)
- GYS1: glycogen storage disease due to muscle and heart glycogen synthase deficiency (OMIM:611556)
- HADHA: Mitochondrial trifunctional protein deficiency (ORPHA:746, frequent); long chain 3-hydroxyacyl-CoA dehydrogenase deficiency (OMIM:609016)
- HADHB: Mitochondrial trifunctional protein deficiency (ORPHA:746, frequent)
- HAMP: hemochromatosis type 2B (OMIM:613313)
- HFE (homeostatic iron regulator): Symptomatic form of HFE-related hemochromatosis (ORPHA:465508, occasional); hemochromatosis type 1 (OMIM:235200)
- HJV: hemochromatosis type 2A (OMIM:602390, 2/7)
- HNRNPA1: HNRNPA1-related adult-onset distal myopathy (ORPHA:399086); Inclusion body myopathy with Paget disease of bone and frontotemporal dementia (ORPHA:52430, occasional)
- HNRNPA2B1: Inclusion body myopathy with Paget disease of bone and frontotemporal dementia (ORPHA:52430, occasional)
- HPS1: Hermansky-Pudlak syndrome 1 (OMIM:203300)
- IDH2: d-2-hydroxyglutaric aciduria 2 (OMIM:613657); D-2-hydroxyglutaric aciduria (ORPHA:79315, occasional)
- IDUA: Hurler syndrome (OMIM:607014); Hurler syndrome (ORPHA:93473, very frequent); Hurler-Scheie syndrome (ORPHA:93476, occasional)
- IFT172: Bardet-Biedl syndrome (ORPHA:110, very rare)
- IFT27: Bardet-Biedl syndrome (ORPHA:110, very rare)
- IFT74: Bardet-Biedl syndrome (ORPHA:110, very rare)
- IGF2: Beckwith-Wiedemann syndrome (OMIM:130650)
- INSR: Rabson-Mendenhall syndrome (ORPHA:769, occasional)
- ITPA: developmental and epileptic encephalopathy, 35 (OMIM:616647, occasional)
- JAG2: muscular dystrophy, limb-girdle, autosomal recessive 27 (OMIM:619566, 2/23)
- JUP: Lethal acantholytic erosive disorder (ORPHA:158687, occasional); Naxos disease (ORPHA:34217, very frequent)
- KBTBD13: Childhood-onset nemaline myopathy (ORPHA:171439, occasional)
- KCNH1: Zimmermann-Laband syndrome 1 (OMIM:135500)
- KCNQ1: Beckwith-Wiedemann syndrome (OMIM:130650)
- KCNQ1OT1: Beckwith-Wiedemann syndrome (OMIM:130650)
- KIF1B: Hereditary pheochromocytoma-paraganglioma (ORPHA:29072, occasional)
- KLHL41: Intermediate nemaline myopathy (ORPHA:171433); Childhood-onset nemaline myopathy (ORPHA:171439, occasional)
- KRAS: cardiofaciocutaneous syndrome 1 (OMIM:115150, 1/2)
- LAMA2: Laminin subunit alpha 2-related congenital muscular dystrophy (ORPHA:258, occasional)
- LDB3: myofibrillar myopathy 4 (OMIM:609452); Late-onset distal myopathy, Markesbery-Griggs type (ORPHA:98912, very rare)
- LETM1: neurodegeneration, childhood-onset, with multisystem involvement due to mitochondrial dysfunction (OMIM:620089, 5/14)
- LMNA (lamin A/C): dilated cardiomyopathy-hypergonadotropic hypogonadism syndrome (OMIM:212112, 1/1); familial partial lipodystrophy, Dunnigan type (OMIM:151660, 1/4)
- LTBP4: Duchenne muscular dystrophy (ORPHA:98896, very frequent)
- LZTFL1: Bardet-Biedl syndrome (ORPHA:110, very rare)
- LZTR1: Noonan syndrome 2 (OMIM:605275)
- MAP2K1: cardiofaciocutaneous syndrome 1 (OMIM:115150, 1/2)
- MAP2K2: cardiofaciocutaneous syndrome 1 (OMIM:115150, 1/2)
- MAX: Hereditary pheochromocytoma-paraganglioma (ORPHA:29072, occasional)
- MDH2: Hereditary pheochromocytoma-paraganglioma (ORPHA:29072, occasional)
- MED12: Hardikar syndrome (ORPHA:1415, frequent)
- MICU1: Proximal myopathy with extrapyramidal signs (ORPHA:401768)
- MKKS: Bardet-Biedl syndrome (ORPHA:110, very rare)
- MKS1: Bardet-Biedl syndrome (ORPHA:110, very rare)
- MLYCD: Malonic aciduria (ORPHA:943, frequent)
- MMUT: Vitamin B12-unresponsive methylmalonic acidemia type mut- (ORPHA:79312, occasional); methylmalonic aciduria due to methylmalonyl-CoA mutase deficiency (OMIM:251000)
- MPLKIP (M-phase specific PLK1 interacting protein): Trichothiodystrophy (ORPHA:33364, occasional)
- MT-ATP6: MT-ATP6-related mitochondrial spastic paraplegia (ORPHA:320360, occasional)
- MT-ATP8: Kearns-Sayre syndrome (ORPHA:480, occasional)
- MT-CO1: MELAS (ORPHA:550, occasional)
- MT-CO2: MELAS (ORPHA:550, occasional)
- MT-CO3: MELAS (ORPHA:550, occasional)
- MT-ND1: MELAS (ORPHA:550, occasional)
- MT-ND4: MELAS (ORPHA:550, occasional)
- MT-ND5: MELAS (ORPHA:550, occasional)
- MT-ND6 (mitochondrially encoded NADH dehydrogenase 6): MELAS (ORPHA:550, occasional)
- MT-TF: MELAS (ORPHA:550, occasional)
- MT-TH: MELAS (ORPHA:550, occasional)
- MT-TL1 (mitochondrially encoded tRNA leucine 1 (UUA/G)): Kearns-Sayre syndrome (ORPHA:480, occasional); MELAS (ORPHA:550, occasional); Hypertrophic cardiomyopathy with kidney anomalies due to mitochondrial DNA mutation (ORPHA:324525, frequent)
- MT-TL2: Alternating hemiplegia of childhood (ORPHA:2131, very rare)
- MT-TQ: MELAS (ORPHA:550, occasional)
- MT-TS1: MELAS (ORPHA:550, occasional)
- MT-TS2: MELAS (ORPHA:550, occasional)
- MT-TT: Lethal infantile mitochondrial myopathy (ORPHA:254857, frequent)
- MT-TW: MELAS (ORPHA:550, occasional)
- MYO18B (myosin XVIIIB): Klippel-Feil anomaly-myopathy-facial dysmorphism syndrome (OMIM:616549)
- MYOT (myotilin): myofibrillar myopathy 3 (OMIM:609200); Distal myotilinopathy (ORPHA:98911, occasional)
- MYPN: MYPN-related myopathy (OMIM:617336, 2/4); Childhood-onset nemaline myopathy (ORPHA:171439, occasional)
- NAXD: NAD(P)HX dehydratase deficiency (ORPHA:555402, occasional)
- NBAS (NBAS subunit of NRZ tethering complex): infantile liver failure syndrome 2 (OMIM:616483, 1/10)
- NDUFB10 (NADH:ubiquinone oxidoreductase subunit B10): mitochondrial complex 1 deficiency, nuclear type 35 (OMIM:619003, 1/1)
- NEB: Intermediate nemaline myopathy (ORPHA:171433); Childhood-onset nemaline myopathy (ORPHA:171439, occasional); Autosomal recessive distal nebulin myopathy (ORPHA:399103, very rare)
- NEU1: sialidosis type 2 (OMIM:256550)
- NF1: Hereditary pheochromocytoma-paraganglioma (ORPHA:29072, occasional)
- NFU1: Multiple mitochondrial dysfunctions syndrome type 1 (ORPHA:401869, occasional)
- NPHP1: Bardet-Biedl syndrome (ORPHA:110, very rare)
- NPPA: atrial standstill 2 (OMIM:615745); Isolated atrial standstill (ORPHA:1344, occasional)
- OPA1 (OPA1 mitochondrial dynamin like GTPase): Autosomal dominant optic atrophy plus syndrome (ORPHA:1215, very rare)
- PARS2: developmental and epileptic encephalopathy, 75 (OMIM:618437, very rare)
- PCCA: propionic acidemia (OMIM:606054); Propionic acidemia (ORPHA:35, occasional)
- PCCB (propionyl-CoA carboxylase subunit beta): propionic acidemia (OMIM:606054); Propionic acidemia (ORPHA:35, occasional)
- PEX1: Infantile Refsum disease (ORPHA:772, occasional)
- PEX10: Infantile Refsum disease (ORPHA:772, occasional)
- PEX11B: Infantile Refsum disease (ORPHA:772, occasional)
- PEX12: Infantile Refsum disease (ORPHA:772, occasional)
- PEX13: Infantile Refsum disease (ORPHA:772, occasional)
- PEX14: Infantile Refsum disease (ORPHA:772, occasional)
- PEX16: Infantile Refsum disease (ORPHA:772, occasional)
- PEX19: Infantile Refsum disease (ORPHA:772, occasional)
- PEX2 (peroxisomal biogenesis factor 2): Infantile Refsum disease (ORPHA:772, occasional)
- PEX26: Infantile Refsum disease (ORPHA:772, occasional)
- PEX3: Infantile Refsum disease (ORPHA:772, occasional)
- PEX5: Infantile Refsum disease (ORPHA:772, occasional)
- PEX6: Infantile Refsum disease (ORPHA:772, occasional)
- PEX7: peroxisome biogenesis disorder 9B (OMIM:614879, 1/1); adult Refsum disease (OMIM:266500); Adult Refsum disease (ORPHA:773, very frequent)
- PHKA2: Glycogen storage disease due to liver phosphorylase kinase deficiency (ORPHA:264580, very rare)
- PHKG2: Glycogen storage disease due to liver phosphorylase kinase deficiency (ORPHA:264580, very rare)
- PHYH (phytanoyl-CoA 2-hydroxylase): adult Refsum disease (OMIM:266500); Adult Refsum disease (ORPHA:773, very frequent)
- PMM2: PMM2-congenital disorder of glycosylation (OMIM:212065, 2/20)
- PNPLA2: neutral lipid storage myopathy (OMIM:610717, 1/3); Primary triglyceride deposit cardiomyovasculopathy (ORPHA:565612, frequent); Neutral lipid storage disease with myopathy (ORPHA:98908, frequent)
- POLG: progressive external ophthalmoplegia with mitochondrial DNA deletions, autosomal recessive 1 (OMIM:258450, occasional); Autosomal recessive progressive external ophthalmoplegia (ORPHA:254886, frequent)
- POMGNT1: Congenital muscular dystrophy with cerebellar involvement (ORPHA:370959, very rare)
- POMK: Congenital muscular dystrophy with cerebellar involvement (ORPHA:370959, very rare)
- POMT1: autosomal recessive limb-girdle muscular dystrophy type 2K (OMIM:609308, occasional); Congenital muscular dystrophy with cerebellar involvement (ORPHA:370959, very rare); POMT1-related limb-girdle muscular dystrophy R11 (ORPHA:86812, occasional); 1 more
- POMT2: Congenital muscular dystrophy with cerebellar involvement (ORPHA:370959, very rare)
- PRKAG2: lethal congenital glycogen storage disease of heart (OMIM:261740)
- RAB3GAP2 (RAB3 GTPase activating non-catalytic protein subunit 2): Martsolf syndrome 1 (OMIM:212720)
- RBCK1: polyglucosan body myopathy 1 with or without immunodeficiency (OMIM:615895, 1/3)
- RET: Sporadic pheochromocytoma/secreting paraganglioma (ORPHA:276621, occasional); Hereditary pheochromocytoma-paraganglioma (ORPHA:29072, occasional)
- RFC4: Morimoto-Ryu-Malicdan neuromuscular syndrome (OMIM:621010, 1/1)
- RHOBTB2: Alternating hemiplegia of childhood (ORPHA:2131, very rare)
- RMND1: combined oxidative phosphorylation defect type 11 (OMIM:614922, occasional)
- RMRP: Cartilage-hair hypoplasia (ORPHA:175, very frequent)
- RNASEH1: Adult-onset chronic progressive external ophthalmoplegia with mitochondrial myopathy (ORPHA:329336, occasional)
- RNF113A: Trichothiodystrophy (ORPHA:33364, occasional)
- RPS6KA3: Coffin-Lowry syndrome (ORPHA:192, occasional)
- RRM1 (ribonucleotide reductase catalytic subunit M1): Autosomal recessive progressive external ophthalmoplegia (ORPHA:254886, frequent)
- RRM2B: Adult-onset chronic progressive external ophthalmoplegia with mitochondrial myopathy (ORPHA:329336, occasional); Kearns-Sayre syndrome (ORPHA:480, occasional)
- SCAPER: Bardet-Biedl syndrome (ORPHA:110, very rare)
- SCLT1: Bardet-Biedl syndrome (ORPHA:110, very rare)
- SCN2A (sodium voltage-gated channel alpha subunit 2): Alternating hemiplegia of childhood (ORPHA:2131, very rare)
- SCN5A: Isolated atrial standstill (ORPHA:1344, occasional)
- SCO2: Autosomal recessive axonal Charcot-Marie-Tooth disease due to copper metabolism defect (ORPHA:521411)
- SDCCAG8: Bardet-Biedl syndrome (ORPHA:110, very rare)
- SDHA: Hereditary pheochromocytoma-paraganglioma (ORPHA:29072, occasional); neurodegeneration with ataxia and late-onset optic atrophy (OMIM:619259, 3/3)
- SDHAF2 (succinate dehydrogenase complex assembly factor 2): Hereditary pheochromocytoma-paraganglioma (ORPHA:29072, occasional)
- SDHB: Sporadic pheochromocytoma/secreting paraganglioma (ORPHA:276621, occasional); Hereditary pheochromocytoma-paraganglioma (ORPHA:29072, occasional)
- SDHC: Hereditary pheochromocytoma-paraganglioma (ORPHA:29072, occasional)
- SDHD: Sporadic pheochromocytoma/secreting paraganglioma (ORPHA:276621, occasional); Hereditary pheochromocytoma-paraganglioma (ORPHA:29072, occasional)
- SGCA: autosomal recessive limb-girdle muscular dystrophy type 2D (OMIM:608099, 1/1)
- SGCB: Beta-sarcoglycan-related limb-girdle muscular dystrophy R4 (ORPHA:119, occasional)
- SLC19A2: thiamine-responsive megaloblastic anemia syndrome (OMIM:249270, occasional)
- SLC1A3: Alternating hemiplegia of childhood (ORPHA:2131, very rare)
- SLC22A5: systemic primary carnitine deficiency disease (OMIM:212140, 2/5)
- SLC25A11: Hereditary pheochromocytoma-paraganglioma (ORPHA:29072, occasional)
- SLC25A20: Carnitine-acylcarnitine translocase deficiency (ORPHA:159, very frequent); carnitine-acylcarnitine translocase deficiency (OMIM:212138)
- SLC2A1: Alternating hemiplegia of childhood (ORPHA:2131, very rare)
- SLC40A1: hemochromatosis type 4 (OMIM:606069)
- SQSTM1: Distal myopathy, Welander type (ORPHA:603)
- SYNE2: Emery-Dreifuss muscular dystrophy 5, autosomal dominant (OMIM:612999)
- TARS1: Trichothiodystrophy (ORPHA:33364, occasional)
- TFR2: TFR2-related hemochromatosis (ORPHA:225123, occasional); hemochromatosis type 3 (OMIM:604250)
- TIA1: Distal myopathy, Welander type (ORPHA:603)
- TK2: Autosomal recessive progressive external ophthalmoplegia (ORPHA:254886, frequent)
- TMEM127: Hereditary pheochromocytoma-paraganglioma (ORPHA:29072, occasional)
- TNXB: Classical-like Ehlers-Danlos syndrome type 1 (ORPHA:230839, very rare)
- TOP3A: Autosomal recessive progressive external ophthalmoplegia (ORPHA:254886, frequent)
- TPM2: Childhood-onset nemaline myopathy (ORPHA:171439, occasional)
- TPM3: Intermediate nemaline myopathy (ORPHA:171433); Childhood-onset nemaline myopathy (ORPHA:171439, occasional)
- TREX1: Retinal vasculopathy with cerebral leukoencephalopathy and systemic manifestations (ORPHA:247691, occasional); Aicardi-Goutieres syndrome 1 (OMIM:225750, 9/79)
- TRIM32: Bardet-Biedl syndrome (ORPHA:110, very rare)
- TRIM63: hypertrophic cardiomyopathy 31 (OMIM:621270, 1/1)
- TRIP4: spinal muscular atrophy with congenital bone fractures 1 (OMIM:616866, 2/4)
- TRNT1: congenital sideroblastic anemia-B-cell immunodeficiency-periodic fever-developmental delay syndrome (OMIM:616084, 2/9)
- TTC8: Bardet-Biedl syndrome (ORPHA:110, very rare)
- TTN: Tibial muscular dystrophy (ORPHA:609)
- TTR: amyloidosis, hereditary systemic 1 (OMIM:105210); ATTRV30M amyloidosis (ORPHA:85447, frequent)
- TWNK: progressive external ophthalmoplegia with mitochondrial DNA deletions, autosomal dominant 3 (OMIM:609286, occasional)
- USP9X: X-linked female restricted facial dysmorphism-short stature-choanal atresia-intellectual disability (ORPHA:480880, occasional)
- VAC14: Yunis-Varon syndrome (ORPHA:3472, frequent)
- VCP: Inclusion body myopathy with Paget disease of bone and frontotemporal dementia (ORPHA:52430, occasional); Adult-onset distal myopathy due to VCP mutation (ORPHA:329478)
- VHL (von Hippel-Lindau tumor suppressor): Sporadic pheochromocytoma/secreting paraganglioma (ORPHA:276621, occasional); Hereditary pheochromocytoma-paraganglioma (ORPHA:29072, occasional); Von Hippel-Lindau disease (ORPHA:892, occasional)
- WARS2: WARS2-related combined oxidative phosphorylation defect (ORPHA:572798, occasional); neurodevelopmental disorder, mitochondrial, with abnormal movements and lactic acidosis, with or without seizures (OMIM:617710, very rare)
- WDPCP: Bardet-Biedl syndrome (ORPHA:110, very rare)
- WFS1: Wolfram syndrome 1 (OMIM:222300); Wolfram syndrome (ORPHA:3463, occasional)
- XK (X-linked Kx blood group antigen, Kell and VPS13A binding protein): XK-related neurodegenerative disease (OMIM:300842, 4/22)

Genes in whose patients this phenotype was looked for and not seen (9):
- DST : lethal congenital contracture syndrome 12 (OMIM:621511, 0/1)
- EPG5 : neurodevelopmental disorder with parkinsonism or other movement abnormalities (OMIM:621506, 0/7)
- GAA : Pompe disease, late-onset (OMIM:621314, 0/1)
- GNAI2 (G protein subunit alpha i2): ventricular tachycardia, familial (OMIM:192605, 0/1)
- HSPB8 (heat shock protein family B (small) member 8): myopathy, myofibrillar, 13, with rimmed vacuoles (OMIM:621078, 0/1)
- SMPX (small muscle protein X-linked): myopathy, distal, 7, adult-onset, X-linked (OMIM:301075, 0/9)
- SNUPN (snurportin 1): muscular dystrophy, limb-girdle, autosomal recessive 29 (OMIM:620793, 0/19)
- THBS2 (thrombospondin 2): Ehlers-Danlos syndrome, classic-like, 3 (OMIM:620865, 0/3)
- TTN : autosomal recessive limb-girdle muscular dystrophy type 2J (OMIM:608807, 0/1); tibial muscular dystrophy (OMIM:600334, 0/71)

Identifier: HP:0001638
Synonyms: Disease of the heart muscle
Parent terms: is a Abnormal myocardium morphology
Child terms with annotated genes: Hypertrophic cardiomyopathy (301); Dilated cardiomyopathy (197); Restrictive cardiomyopathy (24); Histiocytoid cardiomyopathy (3); Right ventricular cardiomyopathy (7); Takotsubo cardiomyopathy (1); Noncompaction cardiomyopathy (21); Atrial cardiomyopathy (2)
